# BCOR (BCL6 corepressor) (part 2 of 3)

Organism: Homo sapiens
Source: TFLink, small- and large-scale evidence

Targets, continued:
GPR143, GPR146, GPR148, GPR150, GPR153, GPR155, GPR157, GPR158, GPR160, GPR161, GPR17, GPR176, GPR18, GPR180, GPR19, GPR3, GPR37, GPR4, GPR63, GPR68, GPR82, GPR88, GPRASP3, GPRC5B, GPRIN1,
GPRIN3, GPS2, GPT2, GPX1, GPX3, GPX4, GPX7, GRAMD1A, GRAMD1B, GRAP2, GRB2, GREB1, GRHL1, GRHL3, GRID1, GRIK4, GRIN2A, GRIN2B, GRIN2C, GRIN3B, GRIP1, GRIP2, GRIPAP1, GRK2, GRK3,
GRK4, GRK5, GRK6, GRM8, GRN, GRPEL1, GRPEL2, GRPR, GRSF1, GRWD1, GSAP, GSDME, GSE1, GSK3A, GSK3B, GSKIP, GSN, GSPT1, GSPT2, GSR, GSS, GSTA4, GSTCD, GSTM4, GSTO2,
GSTP1, GSTZ1, GSX1, GSX2, GTF2A1, GTF2A2, GTF2B, GTF2E1, GTF2E2, GTF2F2, GTF2H1, GTF2H2C, GTF2H3, GTF2H4, GTF2H5, GTF2I, GTF2IRD1, GTF3A, GTF3C1, GTF3C2, GTF3C3, GTF3C4, GTF3C5, GTF3C6, GTPBP1,
GTPBP2, GTPBP3, GTPBP8, GTSE1, GTSF1L, GUCD1, GUCY2D, GUF1, GUK1, GUSB, GVQW3, GXYLT1, GXYLT2, GYG1, GYPB, GYPC, GYPE, GYS1, GZF1, H1-0, H1-1, H1-10, H1-2, H1-3, H1-4,
H1-5, H1-6, H2AC11, H2AC12, H2AC14, H2AC18, H2AC20, H2AC21, H2AC25, H2AC4, H2AC6, H2AC7, H2AJ, H2AX, H2AZ1, H2AZ2, H2BC11, H2BC12, H2BC13, H2BC14, H2BC15, H2BC17, H2BC21, H2BC26, H2BC3,
H2BC4, H2BC5, H2BC9, H3-3A, H3C1, H4C1, H6PD, HAAO, HABP4, HACD1, HACD2, HACD3, HACD4, HACE1, HACL1, HACL2, HADH, HADHA, HAGH, HAGHL, HAMP, HAND2, HAPLN3, HAPSTR1, HARBI1,
HARS2, HAS1, HASPIN, HAT1, HAUS1, HAUS2, HAUS3, HAUS4, HAUS5, HAUS6, HAUS7, HAUS8, HAVCR2, HAX1, HBEGF, HBP1, HBQ1, HCCS, HCFC1, HCFC1R1, HCFC2, HCK, HCN2, HCST, HDAC1,
HDAC10, HDAC11, HDAC3, HDAC4, HDAC5, HDAC6, HDAC7, HDAC8, HDDC2, HDDC3, HDGF, HDGFL2, HDGFL3, HDHD2, HDHD3, HDIP1, HEATR1, HEATR3, HEATR5A, HEATR5B, HEATR6, HEBP1, HEBP2, HECA, HECTD1,
HECTD3, HECTD4, HECW2, HEG1, HELB, HELLS, HELQ, HELZ, HELZ2, HEMGN, HEMK1, HEMK2, HENMT1, HERC1, HERC2, HERC3, HERC4, HERC5, HERPUD1, HES1, HES2, HES3, HES4, HES6, HES7,
HESX1, HEXA, HEXB, HEXIM1, HEY1, HEY2, HFE, HFM1, HGFAC, HGH1, HGSNAT, HHEX, HHIP, HIBADH, HIC1, HID1, HIF1A, HIF1AN, HIF3A, HIGD1A, HIGD2A, HIGD2B, HIKESHI, HILPDA, HINFP,
HINT2, HINT3, HIP1, HIPK1, HIPK2, HIRA, HIVEP1, HJURP, HJV, HK2, HKDC1, HLA-DPB1, HLCS, HLF, HLTF, HLX, HM13, HMBOX1, HMBS, HMCES, HMCN2, HMG20A, HMG20B, HMGA1, HMGB1,
HMGB2, HMGCS1, HMGN1, HMGN2, HMGN3, HMGN4, HMGN5, HMGXB4, HMMR, HMSD, HMX2, HMX3, HNF4A, HNRNPA0, HNRNPA1, HNRNPA2B1, HNRNPA3, HNRNPAB, HNRNPC, HNRNPD, HNRNPDL, HNRNPF, HNRNPH2, HNRNPK, HNRNPL,
HNRNPLL, HNRNPM, HNRNPR, HNRNPU, HNRNPUL1, HNRNPUL2, HNRNPUL2-BSCL2, HOMER1, HOMER2, HOMEZ, HOOK3, HORMAD2, HOXA1, HOXA11, HOXA13, HOXA3, HOXA4, HOXA5, HOXA6, HOXA7, HOXB4, HOXB5, HOXB7, HOXB8, HOXB9,
HOXC10, HOXC5, HOXC6, HOXD1, HOXD10, HOXD12, HOXD3, HOXD8, HP1BP3, HPCAL1, HPCAL4, HPD, HPDL, HPF1, HPN, HPS1, HPS3, HPS4, HPS5, HPS6, HRH3, HRK, HROB, HS1BP3, HS2ST1,
HS3ST3A1, HS3ST3B1, HS6ST1, HSBP1, HSBP1L1, HSCB, HSD11B1L, HSD11B2, HSD17B1, HSD17B11, HSD17B12, HSD17B4, HSD17B6, HSD3B7, HSDL2, HSF2, HSF2BP, HSF4, HSP90AB1, HSP90B1, HSPA13, HSPA14, HSPA1L, HSPA4, HSPA4L,
HSPA5, HSPA6, HSPA9, HSPB1, HSPB6, HSPB7, HSPBAP1, HSPBP1, HSPD1, HSPE1, HSPE1-MOB4, HSPG2, HSPH1, HTATIP2, HTATSF1, HTD2, HTR3A, HTR5A, HTR6, HTR7, HTRA2, HTRA4, HUNK, HUS1, HUWE1,
HYAL1, HYCC1, HYCC2, HYI, HYKK, HYOU1, IARS1, IARS2, IBA57, IBTK, ICA1L, ICAM1, ICAM2, ICAM3, ICAM4, ICAM5, ICE2, ID1, ID2, ID3, IDE, IDH1, IDH2, IDH3A, IDH3B,
IDH3G, IDI1, IDNK, IDUA, IER2, IER3IP1, IER5, IER5L, IFFO1, IFFO2, IFI30, IFI35, IFIH1, IFIT3, IFIT5, IFNA2, IFNAR1, IFNAR2, IFNGR1, IFNLR1, IFRD1, IFT122, IFT140, IFT172, IFT20,
IFT22, IFT25, IFT27, IFT38, IFT46, IFT52, IFT54, IFT56, IFT57, IFT70A, IFT70B, IFT74, IFT80, IFT81, IFT88, IGBP1, IGF1R, IGF2BP1, IGF2BP2, IGF2BP3, IGF2R, IGFL4, IGFLR1, IGHMBP2, IGKC,
IGKV4-1, IGKV5-2, IGKV6D-41, IGLL5, IGLV1-47, IGLV11-55, IGLV3-16, IGLV3-19, IGLV3-25, IGLV3-9, IGLV4-60, IGLV4-69, IGLV6-57, IGLV7-46, IGLV8-61, IGSF3, IGSF8, IGSF9B, IHH, IK, IKBIP, IKBKB, IKBKE, IKZF1, IKZF2,
IKZF3, IKZF4, IKZF5, IL10, IL10RA, IL10RB, IL12A, IL12B, IL12RB1, IL13RA1, IL15, IL15RA, IL17B, IL17C, IL17RA, IL17RB, IL17RD, IL1R1, IL1R2, IL1RAP, IL21R, IL23A, IL27, IL27RA, IL2RB,
IL33R, IL40, IL4I1, IL4R, IL5, IL5RA, IL6R, IL6ST, IL7, ILDR1, ILDR2, ILF2, ILF3, ILK, ILKAP, ILRUN, IMMP1L, IMMP2L, IMPA2, IMPACT, IMPDH1, IMPDH2, INA, INAFM1, INAFM2,
INCA1, INCENP, ING1, ING2, ING3, ING4, ING5, INHA, INHBB, INKA1, INKA2, INO80, INO80B, INO80B-WBP1, INO80C, INPP1, INPP5A, INPP5B, INPP5E, INPP5F, INPP5K, INPPL1, INSIG1, INSIG2, INSM1,
INSM2, INSR, INSRR, INTS1, INTS10, INTS11, INTS12, INTS13, INTS14, INTS15, INTS2, INTS4, INTS5, INTS6, INTS6L, INTS7, INTS8, INTS9, INVS, IPMK, IPO11, IPO13, IPO4, IPO5, IPO7,
IPO8, IPO9, IPPK, IQCB1, IQCC, IQCE, IQCH, IQCN, IQGAP1, IQGAP2, IQGAP3, IQSEC1, IQSEC2, IRAG2, IRAK1BP1, IRAK2, IRAK4, IRF1, IRF2, IRF2BP1, IRF2BP2, IRF2BPL, IRF3, IRF4, IRF6,
IRF8, IRGQ, IRS1, IRS2, IRX4, IRX5, ISCA1, ISCA2, ISCU, ISG15, ISG20, ISG20L2, ISL2, ISLR2, ISM1, ISM2, ISOC1, IST1, ISY1, ITCH, ITFG2, ITGA10, ITGA11, ITGA2B, ITGA3,
ITGA4, ITGA6, ITGA7, ITGAL, ITGAV, ITGB1, ITGB1BP1, ITGB2, ITGB3, ITGB3BP, ITGB4, ITGB5, ITGB7, ITGB8, ITIH1, ITK, ITM2B, ITM2C, ITPK1, ITPKA, ITPKB, ITPKC, ITPR1, ITPR2, ITPR3,
ITPRID2, ITPRIP, ITPRIPL1, ITPRIPL2, ITSN1, ITSN2, IVD, IVNS1ABP, IWS1, IZUMO1, IZUMO4, JADE1, JADE2, JAG1, JAG2, JAGN1, JAK1, JAK2, JAK3, JAKMIP2, JAM2, JAM3, JAML, JARID2, JAZF1,
JCHAIN, JDP2, JKAMP, JMJD1C, JMJD4, JMJD6, JMJD7, JMJD8, JMY, JOSD1, JOSD2, JPH1, JPT2, JRKL, JSRP1, JTB, JUN, JUNB, JUND, JUP, KAAG1, KANK1, KANK2, KANSL1L, KANSL2,
KANSL3, KANTR, KARS1, KASH5, KAT14, KAT2B, KAT5, KAT6A, KAT6B, KAT7, KATNAL1, KATNAL2, KATNBL1, KAZALD1, KBTBD3, KBTBD4, KBTBD6, KBTBD7, KBTBD8, KCMF1, KCNA2, KCNA3, KCNAB2, KCNAB3, KCNB1,
KCNC3, KCNC4, KCND1, KCNE2, KCNG1, KCNG3, KCNH1, KCNH2, KCNH3, KCNH4, KCNH6, KCNH7, KCNH8, KCNIP2, KCNIP3, KCNJ11, KCNJ2, KCNJ4, KCNK1, KCNK12, KCNK13, KCNK5, KCNK6, KCNK9, KCNMA1,
KCNMB3, KCNMB4, KCNN1, KCNN4, KCNQ3, KCNQ4, KCNQ5, KCNS3, KCTD1, KCTD10, KCTD11, KCTD12, KCTD14, KCTD15, KCTD16, KCTD20, KCTD21, KCTD3, KCTD5, KCTD6, KCTD7, KCTD8, KCTD9, KDELR2, KDF1,
KDM1A, KDM1B, KDM2A, KDM2B, KDM3A, KDM3B, KDM4A, KDM4B, KDM4D, KDM5A, KDM5B, KDM5C, KDM5D, KDM6A, KDM6B, KDM7A, KDM8, KDSR, KEAP1, KHDC1, KHDC4, KHDRBS1, KHDRBS2, KHDRBS3, KHK,
KHSRP, KIAA0040, KIAA0319, KIAA0319L, KIAA0513, KIAA0586, KIAA0753, KIAA0825, KIAA0930, KIAA1143, KIAA1191, KIAA1328, KIAA1549L, KIAA1586, KIAA1671, KIAA1755, KIAA1958, KIAA2013, KICS2, KIDINS220, KIF11, KIF13A, KIF13B, KIF14, KIF15,
KIF16B, KIF17, KIF18A, KIF18B, KIF1B, KIF1C, KIF20A, KIF20B, KIF22, KIF23, KIF26A, KIF26B, KIF27, KIF2A, KIF2C, KIF3A, KIF3B, KIF4A, KIF5A, KIF5B, KIF5C, KIF6, KIF9, KIFBP, KIFC2,
KIN, KIRREL1, KIRREL2, KISS1, KISS1R, KIT, KIZ, KL, KLC1, KLC2, KLF1, KLF10, KLF11, KLF13, KLF14, KLF15, KLF16, KLF2, KLF3, KLF4, KLF6, KLF7, KLHDC1, KLHDC10, KLHDC2,
KLHDC3, KLHDC4, KLHDC9, KLHL11, KLHL14, KLHL17, KLHL18, KLHL2, KLHL20, KLHL21, KLHL22, KLHL23, KLHL24, KLHL25, KLHL27, KLHL29, KLHL32, KLHL35, KLHL36, KLHL41, KLHL42, KLHL5, KLHL6, KLHL7, KLHL8,
KLHL9, KLK10, KLK2, KLLN, KLRG1, KLRG2, KMO, KMT2A, KMT2B, KMT2C, KMT2D, KMT2E, KMT5A, KMT5B, KMT5C, KNOP1, KNTC1, KPNA1, KPNA2, KPNA3, KPNA4, KPNA5, KPNA6, KPNB1, KPTN,
KRABD2, KRABD3, KRABD5, KRAS, KRCC1, KREMEN1, KREMEN2, KRI1, KRIT1, KRR1, KRT10-AS1, KRT13, KRT14, KRT15, KRT16, KRT19, KRT4, KRTCAP2, KRTDAP, KSR1, KSR2, KTI12, KTN1, KXD1, KYAT1,
KYAT3, KYNU, L2HGDH, L3HYPDH, L3MBTL2, L3MBTL3, LACC1, LACTB, LACTB2, LAG3, LAGE3, LAMA5, LAMC1, LAMP1, LAMP3, LAMTOR1, LAMTOR2, LAMTOR3, LAMTOR4, LAMTOR5, LANCL2, LAP3, LAPTM4A, LAPTM4B, LAPTM5,
LARGE1, LARP1B, LARP4B, LARP7, LARS1, LARS2, LAS1L, LASP1, LATS1, LATS2, LBH, LBHD1, LBR, LBX2, LCA5, LCA5L, LCK, LCLAT1, LCMT1, LCMT2, LCN15, LCN6, LCN8, LCNL1, LCOR,
LCORL, LCP1, LCTL, LDAF1, LDAH, LDB1, LDHA, LDHC, LDHD, LDLR, LDLRAD2, LDLRAP1, LEF1, LEFTY1, LEMD2, LEMD3, LEO1, LEPR, LEPROT, LEPROTL1, LETM1, LETM2, LETMD1, LFNG, LGALS1,
LGALS4, LGALS9, LGALSL, LGI3, LGMN, LGR4, LGR6, LHB, LHFPL1, LHFPL6, LHPP, LHX4, LHX8, LHX9, LIAT1, LIG1, LIG3, LIG4, LILRB3, LILRB4, LIMA1, LIMD1, LIMD2, LIMK2, LIMS1,
LIN28A, LIN37, LIN52, LIN54, LIN7B, LIN7C, LIN9, LINGO1, LINS1, LIPA, LIPG, LIPT1, LIPT2, LITAF, LITAFD, LIX1L, LKAAEAR1, LLGL1, LLGL2, LLPH, LMAN2, LMAN2L, LMBR1, LMBRD1, LMBRD2,
LMCD1, LMF1, LMF2, LMLN, LMNA, LMNB1, LMNB2, LMO2, LMO4, LMTK2, LMTK3, LMX1B, LNP1, LNPEP, LNX2, LOC102723971, LOC112694756, LOC645967, LOC730098, LONP1, LONP2, LONRF1, LONRF2, LONRF3, LOXL1,
LOXL2, LOXL4, LPAR2, LPCAT1, LPCAT3, LPCAT4, LPGAT1, LPIN2, LPIN3, LPP, LPXN, LRAT, LRATD2, LRBA, LRCH1, LRCH3, LRCH4, LRFN1, LRFN2, LRFN3, LRFN4, LRGUK, LRIF1, LRIG1, LRIG2,
LRIG3, LRP1, LRP10, LRP11, LRP12, LRP2, LRP2BP, LRP3, LRP4, LRP5L, LRP6, LRP8, LRPAP1, LRPPRC, LRR1, LRRC1, LRRC10B, LRRC14, LRRC14B, LRRC20, LRRC23, LRRC24, LRRC25, LRRC26, LRRC27,
LRRC28, LRRC32, LRRC34, LRRC36, LRRC37B, LRRC4, LRRC40, LRRC41, LRRC42, LRRC45, LRRC46, LRRC47, LRRC57, LRRC58, LRRC59, LRRC63, LRRC7, LRRC71, LRRC74B, LRRC75A, LRRC8A, LRRC8B, LRRC8C, LRRC8D, LRRC8E,
LRRCC1, LRRIQ3, LRRK1, LRSAM1, LRTOMT, LRWD1, LSG1, LSM1, LSM10, LSM11, LSM12, LSM14B, LSM3, LSM4, LSM5, LSM6, LSM7, LSM8, LSP1, LSR, LSS, LTA4H, LTAP1, LTB4R, LTBP1,
LTBP2, LTBP4, LTK, LTN1, LTO1, LTV1, LUC7L, LUC7L2, LUC7L3, LUZP1, LXN, LY75, LY86, LY9, LY96, LYAR, LYL1, LYLDT1, LYN, LYPD5, LYPLA1, LYPLA2, LYPLAL1, LYRM2, LYRM4,
LYRM7, LYRM9, LYSMD1, LYSMD2, LYSMD3, LYSMD4, LYVE1, LZIC, LZTR1, LZTS1, LZTS2, LZTS3, M6PR, MACC1, MACF1, MACIR, MACO1, MACROD1, MACROH2A1, MAD2L1, MAD2L1BP, MADCAM1, MADD, MAEA, MAEL,
MAF, MAF1, MAFA, MAFB, MAFG, MAFK, MAG, MAGED1, MAGEF1, MAGEH1, MAGI1, MAGI3, MAGOH, MAGOHB, MAJIN, MAK, MAK16, MALT1, MAMDC4, MAML1, MAML2, MAML3, MAMSTR, MAN1A1, MAN1A2,
MAN1B1, MAN1C1, MAN2A1, MAN2A2, MAN2B1, MAN2C1, MANBA, MANBAL, MANEA, MANF, MANSC1, MAOA, MAP1A, MAP1LC3B, MAP1LC3B2, MAP1S, MAP2, MAP2K1, MAP2K2, MAP2K3, MAP2K4, MAP2K5, MAP2K6, MAP2K7, MAP3K1,
MAP3K10, MAP3K11, MAP3K12, MAP3K13, MAP3K15, MAP3K2, MAP3K20, MAP3K21, MAP3K3, MAP3K4, MAP3K5, MAP3K6, MAP3K7, MAP3K8, MAP3K9, MAP4, MAP4K1, MAP4K2, MAP4K3, MAP4K4, MAP4K5, MAP6D1, MAP7, MAP9, MAPDA,
MAPK1, MAPK10, MAPK11, MAPK12, MAPK14, MAPK1IP1L, MAPK6, MAPK7, MAPK8, MAPK8IP2, MAPK8IP3, MAPK9, MAPKAP1, MAPKAPK2, MAPKAPK3, MAPKAPK5, MAPKBP1, MAPRE1, MAPRE2, MAPRE3, MAPT, MARCHF2, MARCHF3, MARCHF4, MARCHF5,
MARCHF6, MARCHF7, MARCHF8, MARCHF9, MARCKS, MARCKSL1, MARF1, MARK1, MARK2, MARK3, MARK4, MARS1, MARS2, MARVELD1, MAST1, MAST3, MAST4, MASTL, MAT2A, MATCAP1, MATCAP2, MATK, MATR3, MAU2, MAVS,
MAX, MAZ, MB, MB21D2, MBD1, MBD2, MBD3, MBD3L1, MBD4, MBD5, MBD6, MBIP, MBLAC2, MBNL3, MBOAT1, MBOAT2, MBTD1, MBTPS1, MBTPS2, MC1R, MC5R, MCAM, MCAT, MCCC1, MCEE,
MCF2L2, MCFD2, MCIDAS, MCL1, MCM10, MCM2, MCM3, MCM3AP, MCM4, MCM5, MCM6, MCM7, MCM8, MCM9, MCMBP, MCMDC2, MCOLN1, MCOLN2, MCOLN3, MCPH1, MCRIP1, MCRIP2, MCRS1, MCTP1, MCTP2,
MCU, MCUB, MCUR1, MDFIC, MDGA1, MDH1, MDH1B, MDH2, MDK, MDM2, MDM4, MDN1, MDP1, MDS2, ME2, MEAF6, MECOM, MECP2, MECR, MED1, MED10, MED11, MED12, MED12L, MED13,
MED13L, MED14, MED15, MED16, MED17, MED18, MED19, MED20, MED21, MED22, MED23, MED24, MED25, MED26, MED27, MED28, MED29, MED30, MED31, MED4, MED6, MED8, MED9, MEF2A, MEF2B,
MEF2D, MEGF6, MEGF8, MEGF9, MEIG1, MEIOC, MEIS2, MELK, MELTF, MEMO1, MEN1, MEPCE, MERTK, MESD, MESP1, MEST, MET, METAP1, METAP1D, METAP2, METRN, METTL1, METTL13, METTL14, METTL15,
METTL16, METTL18, METTL21A, METTL23, METTL24, METTL25, METTL25B, METTL26, METTL27, METTL2A, METTL3, METTL4, METTL5, METTL8, MEX3A, MEX3B, MEX3D, MFAP1, MFAP2, MFAP3, MFAP3L, MFF, MFGE8, MFHAS1, MFN1,
MFN2, MFNG, MFSD1, MFSD12, MFSD2A, MFSD6, MFSD8, MGA, MGAT1, MGAT2, MGAT3, MGAT4A, MGAT4B, MGAT5, MGME1, MGMT, MGRN1, MGST3, MIA2, MIA3, MIB1, MIB2, MICAL2, MICAL3, MICOS10,
MICOS10-NBL1, MICOS13, MICU1, MICU2, MICU3, MID1IP1, MIDN, MIEF1, MIEF2, MIER1, MIER2, MIF4GD, MIGA1, MIGA2, MIIP, MIMS1, MINAR1, MINDY1, MINDY2, MINDY3, MINK1, MINPP1, MIOS, MIPEP, MIR1915HG,
MIS18A, MIS18BP1, MISFA, MISO1, MISP3, MITD1, MITF, MIX23, MIXL1, MKI67, MKKS, MKLN1, MKNK1, MKNK2, MKRN1, MKRN2, MKS1, MLEC, MLF1, MLF2, MLH1, MLH3, MLKL, MLLT1, MLLT10,
MLLT3, MLNR, MLX, MLXIP, MLXIPL, MLYCD, MMACHC, MMADHC, MMD, MMGT1, MMP15, MMP17, MMP23B, MMP24OS, MMP25, MMP28, MMRN2, MMS19, MMS22L, MMUT, MNAT1, MND1, MNS1, MNT, MNX1,
MOB1A, MOB1B, MOB3A, MOB3B, MOB4, MOCOS, MOCS3, MOG, MOGAT3, MOGS, MOK, MON2, MORC2, MORC3, MORC4, MORF4L1, MORF4L2, MORN1, MORN2, MORN3, MORN4, MOSMO, MOSPD1, MOSPD2, MOSPD3,
MOXD1, MPC1, MPC2, MPEG1, MPHOSPH10, MPHOSPH6, MPHOSPH8, MPI, MPLKIP, MPND, MPO, MPPE1, MPRIP, MPV17L2, MPZL1, MPZL3, MRC2, MRE11, MRFAP1L1, MRGBP, MRGPRF, MRI1, MRM2, MRM3, MRNIP,
MROH1, MROH8, MRPL1, MRPL10, MRPL11, MRPL12, MRPL14, MRPL15, MRPL16, MRPL17, MRPL18, MRPL19, MRPL20, MRPL21, MRPL22, MRPL28, MRPL3, MRPL30, MRPL33, MRPL34, MRPL35, MRPL36, MRPL39, MRPL4, MRPL40,
MRPL41, MRPL42, MRPL43, MRPL44, MRPL46, MRPL47, MRPL48, MRPL49, MRPL50, MRPL51, MRPL52, MRPL54, MRPL55, MRPL57, MRPL58, MRPL9, MRPS10, MRPS11, MRPS12, MRPS14, MRPS15, MRPS16, MRPS17, MRPS18A, MRPS18B,
MRPS18C, MRPS2, MRPS21, MRPS23, MRPS24, MRPS25, MRPS26, MRPS28, MRPS30, MRPS31, MRPS34, MRPS35, MRPS6, MRPS7, MRTFA, MRTFB, MRTO4, MS4A1, MS4A14, MS4A7, MSANTD2, MSANTD3, MSANTD4, MSH2, MSH6,
MSI2, MSL1, MSL2, MSL3, MSLNL, MSMO1, MSMP, MSN, MSRA, MSRB1, MSRB2, MST1, MST1R, MSTO1, MSX1, MSX2, MT1X, MTA2, MTA3, MTAP, MTARC1, MTBP, MTCH1, MTCH2, MTCL1,
MTCL2, MTDH, MTERF1, MTERF2, MTERF3, MTERF4, MTF1, MTF2, MTFP1, MTFR1, MTFR2, MTG1, MTG2, MTHFD1, MTHFD1L, MTHFD2, MTHFS, MTHFSD, MTIF2, MTIF3, MTM1, MTMR12, MTMR14, MTMR4, MTMR9,
MTNAP1, MTO1, MTOR, MTPN, MTR, MTRES1, MTREX, MTRF1, MTRF1L, MTRFR, MTSS1, MTTP, MTURN, MTX1, MTX2, MTX3, MUC1, MUL1, MUS81, MUTYH, MVB12A, MVD, MX1, MX2, MXD4,
MXI1, MYADM, MYB, MYBBP1A, MYBL1, MYBL2, MYBPC2, MYBPHL, MYC, MYCBP2, MYCL, MYCN, MYD88, MYDGF, MYG1, MYH10, MYH11, MYH14, MYH7B, MYH9, MYL12A, MYL12B, MYL3, MYL6, MYL6B,
MYLIP, MYLK, MYLK4, MYNN, MYO10, MYO15A, MYO15B, MYO18A, MYO19, MYO1B, MYO1D, MYO1E, MYO1G, MYO1H, MYO5A, MYO5B, MYO5C, MYO6, MYO9B, MYOF, MYOM3, MYORG, MYPOP, MYRF, MYSM1,
MZB1, MZF1, MZT1, MZT2A, MZT2B, N4BP1, N4BP2, N4BP2L1, N4BP2L2, N4BP3, NAA15, NAA16, NAA20, NAA25, NAA30, NAA35, NAA38, NAA40, NAA50, NAA60, NAA80, NAAA, NAB2, NABP1, NABP2,
NACA, NACC1, NACC2, NADK, NADK2, NADSYN1, NAE1, NAF1, NAGA, NAGLU, NAIF1, NALF2, NAMPT, NANOS1, NANOS3, NANP, NANS, NAP1L1, NAP1L5, NAPA, NAPB, NAPG, NARF, NARS1, NASP,
NAT10, NAT14, NAT9, NATD1, NAV2, NAXD, NAXE, NBAS, NBEA, NBEAL1, NBEAL2, NBL1, NBPF1, NBPF12, NBPF15, NBPF19, NBR1, NCAM1, NCAN, NCAPD2, NCAPD3, NCAPG, NCAPG2, NCAPH, NCAPH2,
NCBP1, NCBP2, NCBP2AS2, NCBP3, NCDN, NCEH1, NCF2, NCF4, NCK1, NCK2, NCKAP1, NCKAP1L, NCKAP5L, NCLN, NCMAP, NCOA1, NCOA2, NCOA3, NCOA4, NCOA5, NCOA6, NCOA7, NCOR2, NCR3LG1, NCSTN,
NDC80, NDEL1, NDFIP1, NDFIP2, NDOR1, NDRG2, NDST1, NDST2, NDUFA1, NDUFA10, NDUFA11, NDUFA12, NDUFA2, NDUFA3, NDUFA6, NDUFA7, NDUFA9, NDUFAB1, NDUFAF1, NDUFAF2, NDUFAF3, NDUFAF4, NDUFAF5, NDUFAF6, NDUFAF7,
NDUFAF8, NDUFB1, NDUFB10, NDUFB2, NDUFB3, NDUFB4, NDUFB6, NDUFB7, NDUFB8, NDUFB9, NDUFC1, NDUFC2-KCTD14, NDUFS1, NDUFS3, NDUFS4, NDUFS5, NDUFS6, NDUFS7, NDUFV1, NDUFV2, NDUFV3, NECAB2, NECAB3, NECAP2, NECTIN1,
NECTIN2, NEDD1, NEDD4, NEDD4L, NEDD8, NEDD8-MDP1, NEDD9, NEGR1, NEIL1, NEIL2, NEIL3, NEK1, NEK10, NEK11, NEK2, NEK3, NEK4, NEK5, NEK6, NEK7, NEK8, NELFA, NELFB, NELFCD, NEMF,
NEMP1, NEMP2, NENF, NET1, NETO2, NEURL1, NEURL2, NEURL3, NEURL4, NEUROG2, NF1, NF2, NFASC, NFAT5, NFATC1, NFATC2IP, NFATC3, NFATC4, NFE2, NFE2L1, NFE2L2, NFE2L3, NFIC, NFIL3, NFIX,
NFKB1, NFKB2, NFKBIA, NFKBIB, NFKBID, NFKBIE, NFKBIZ, NFRKB, NFS1, NFU1, NFX1, NFXL1, NFYA, NFYB, NFYC, NGDN, NGFR, NGLY1, NGRN, NHEJ1, NHERF1, NHERF2, NHLRC1, NHLRC2, NHLRC3,
NHP2, NHSL1, NIBAN1, NIBAN2, NIBAN3, NICN1, NICOL1, NID1, NIF3L1, NIFK, NIN, NINJ1, NINJ2, NINL, NIP7, NIPA2, NIPAL1, NIPAL2, NIPAL3, NIPBL, NIPSNAP1, NIPSNAP2, NIPSNAP3A, NIPSNAP3B, NIT1,
NIT2, NKAIN1, NKAIN2, NKAIN4, NKAP, NKAPD1, NKAPL, NKD1, NKD2, NKIRAS1, NKRF, NKTR, NKX2-3, NKX3-1, NKX3-2, NKX6-1, NKX6-2, NKX6-3, NLE1, NLGN1, NLGN2, NLK, NLN, NLRC3, NLRC5,
NLRP1, NLRP14, NLRX1, NMB, NME1, NME2, NME3, NME5, NME6, NME7, NME9, NMI, NMNAT1, NMRK1, NMT1, NMT2, NMUR1, NNT, NOA1, NOAZFP, NOB1, NOC2L, NOC3L, NOC4L, NOCT,
NOD1, NOG, NOL10, NOL11, NOL12, NOL3, NOL4L, NOL6, NOL7, NOL8, NOL9, NOLC1, NOM1, NOP10, NOP14, NOP16, NOP53, NOP56, NOP58, NOP9, NOPCHAP1, NOS1AP, NOS3, NOSIP, NOTCH1,
NOTCH2NLA, NOVA2, NOXA1, NOXO1, NPAT, NPC1, NPDC1, NPFF, NPHP1, NPHP3, NPHP4, NPHS1, NPIPB2, NPL, NPM2, NPM3, NPPB, NPPC, NPR2, NPRL2, NPRL3, NPTX1, NPTX2, NPTXR, NPW,
NPY, NQO2, NR1D1, NR1D2, NR1H2, NR2C1, NR2C2, NR2C2AP, NR2F1, NR2F6, NR3C1, NR3C2, NR4A1, NR4A2, NR4A3, NR5A1, NR6A1, NRARP, NRAS, NRBF2, NRDC, NRDE2, NRF1, NRG2, NRG4,
NRIP1, NRIP3, NRL, NRN1, NRP2, NRROS, NRSN2, NRTN, NRXN2, NSA2, NSD1, NSD2, NSD3, NSG2, NSL1, NSMAF, NSMCE1, NSMCE2, NSMCE4A, NSMF, NSUN2, NSUN3, NSUN5, NSUN6, NSUN7,
NT5C, NT5C1A, NT5C2, NT5C3A, NT5C3B, NT5DC1, NT5DC2, NT5DC3, NT5E, NT5M, NTAN1, NTAQ1, NTF3, NTHL1, NTMT1, NTN1, NTN3, NTN4, NTNG2, NTRK1, NTRK2, NTRK3, NUAK2, NUB1, NUBP2,
NUCB1, NUCB2, NUCKS1, NUDCD1, NUDCD2, NUDCD3, NUDT1, NUDT13, NUDT15, NUDT16, NUDT16L1, NUDT17, NUDT18, NUDT19, NUDT2, NUDT21, NUDT22, NUDT3, NUDT4, NUDT4B, NUDT5, NUDT6, NUDT8, NUDT9, NUFIP1,
NUFIP2, NUGGC, NUMA1, NUMB, NUMBL, NUP107, NUP133, NUP153, NUP155, NUP160, NUP188, NUP205, NUP210, NUP214, NUP37, NUP42, NUP43, NUP50, NUP54, NUP58, NUP62, NUP62CL, NUP85, NUP88, NUP93,
NUP98, NUS1, NUSAP1, NUTF2, NUTM1, NVL, NWD1, NXPE3, NXPH1, NXPH3, NXPH4, NXT1, NYAP1, OAF, OAS2, OAS3, OAT, OAZ1, OAZ2, OBI1, OBSCN-AS1, OBSL1, OCEL1, OCIAD2, ODAD1,
ODAD3, ODAD4, ODC1, ODF2L, ODR4, OFD1, OGA, OGDH, OGDHL, OGFOD1, OGFOD2, OGFOD3, OGFR, OGFRL1, OGG1, OGT, OIP5, OLA1, OLFM2, OLFML2B, OLIG1, OMA1, ONECUT1, ONECUT2, OPA1,
OPA3, OPRL1, OR2AG2, OR5AN1, ORAI1, ORAI2, ORAI3, ORC1, ORC2, ORC3, ORC5, ORC6, ORMDL1, ORMDL3, OSBPL11, OSBPL1A, OSBPL2, OSBPL3, OSBPL5, OSBPL6, OSBPL7, OSBPL8, OSCP1, OSER1, OSGEP,
OSGEPL1, OSGIN1, OSGIN2, OSM, OSR2, OST4, OSTC, OSTF1, OSTM1, OTOA, OTOF, OTOP2, OTP, OTUB1, OTUD1, OTUD3, OTUD4, OTUD6B, OTUD7A, OTUD7B, OTULIN, OTULINL, OTX1, OVCA2, OVOL1,
OVOL3, OXA1L, OXCT1, OXGR1, OXLD1, OXNAD1, OXSM, OXSR1, OXTR, P2RX1, P2RX3, P2RX4, P2RX5, P2RY10, P2RY12, P2RY6, P3H1, P3H4, P4HA1, P4HB, P4HTM, PA2G4, PAAF1, PAAT, PABIR1,
PABIR2, PABPC1, PABPC1L, PABPC4, PABPN1, PACC1, PACS1, PACS2, PACSIN1, PACSIN2, PACSIN3, PADI2, PADI4, PAF1, PAFAH1B1, PAFAH1B2, PAFAH2, PAG1, PAGR1, PAH, PAICS, PAIP1, PAIP2B, PAK1IP1, PAK2,
PAK4, PALB2, PALD1, PALM, PALM2AKAP2, PALM3, PALS1, PALS2, PAM16, PAN2, PAN3, PANK1, PANK2, PANK3, PANX1, PAOX, PAPLN, PAPOLA, PAPOLG, PAPPA, PAPSS1, PAQR3, PAQR4, PAQR7, PAQR8,
PAQR9, PARD3B, PARD6A, PARD6B, PARK7, PARL, PARM1, PARP1, PARP14, PARP15, PARP16, PARP2, PARP3, PARP4, PARP6, PARP9, PARPBP, PARS2, PARVG, PASK, PATJ, PATL1, PATZ1, PAWR, PAX3,
PAX5, PAX9, PAXIP1, PAXX, PBLD, PBRM1, PBX3, PBX4, PBXIP1, PC, PCBD2, PCBP1, PCBP2, PCBP4, PCCA, PCCB, PCDH1, PCDH12, PCDH19, PCDH9, PCDHB3, PCDHB9, PCDHGA10, PCDHGA11, PCDHGA12,
PCDHGA5, PCDHGA7, PCDHGA9, PCDHGB1, PCDHGB3, PCDHGB6, PCDHGB7, PCDHGC3, PCDHGC4, PCED1A, PCED1B, PCF11, PCGF3, PCGF5, PCGF6, PCID2, PCIF1, PCK1, PCLAF, PCLO, PCM1, PCMTD1, PCNA, PCNP, PCNT,
PCNX1, PCNX2, PCNX3, PCNX4, PCSK4, PCSK5, PCSK7, PCTP, PCYT1A, PDAP1, PDCD10, PDCD11, PDCD2, PDCD2L, PDCD4, PDCD5, PDCD6, PDCD6IP, PDCD7, PDCL, PDCL3, PDE12, PDE2A, PDE4A, PDE4C,
PDE4D, PDE5A, PDE6B, PDE6D, PDE7A, PDE7B, PDE8A, PDF, PDGFA, PDGFD, PDGFRA, PDGFRB, PDHA1, PDHX, PDIA3, PDIA4, PDIA5, PDIK1L, PDK1, PDK2, PDK3, PDLIM1, PDLIM2, PDLIM4, PDLIM5,
PDLIM7, PDPK1, PDRG1, PDS5A, PDS5B, PDSS1, PDSS2, PDX1, PDXK, PDXP, PDZD2, PDZD8, PDZD9, PEA15, PEAK1, PEAK3, PEAR1, PEBP1, PEBP4, PECAM1, PEDS1, PEDS1-UBE2V1, PEF1, PEG10, PELI2,
PELI3, PELP1, PEMT, PEPD, PER1, PERP, PET100, PET117, PEX1, PEX10, PEX11A, PEX11B, PEX12, PEX13, PEX14, PEX26, PEX3, PEX39, PEX5, PEX6, PEX7, PFAS, PFDN2, PFDN4, PFKFB1,
PFKFB3, PFKL, PFKP, PFN1, PFN3, PFN4, PGAM1, PGAM5, PGAP2, PGBD1, PGBD2, PGBD3, PGBD4, PGBD5, PGC, PGCKA1, PGD, PGGHG, PGGT1B, PGK1, PGLS, PGLYRP1, PGM1, PGM2, PGM2L1,
PGM3, PGP, PGPEP1, PGRMC1, PGRMC2, PGS1, PHACTR2, PHACTR4, PHAF1, PHB1, PHB2, PHC1, PHC2, PHC3, PHETA1, PHF12, PHF13, PHF19, PHF2, PHF20, PHF20L1, PHF21A, PHF21B, PHF23, PHF3,
PHF5A, PHF6, PHF7, PHGDH, PHIP, PHKA1, PHKA2, PHKB, PHKG2, PHLDA2, PHLDB1, PHLPP1, PHOSPHO1, PHOSPHO2, PHPT1, PHTF1, PHTF2, PHYH, PHYHIP, PHYKPL, PI16, PI4K2A, PI4K2B, PI4KB, PIANP,
PIAS1, PIAS3, PIAS4, PIBF1, PIDD1, PIERCE2, PIEZO1, PIF1, PIGA, PIGB, PIGBOS1, PIGC, PIGF, PIGG, PIGH, PIGK, PIGL, PIGM, PIGN, PIGO, PIGP, PIGS, PIGT, PIGV, PIGX,
PIGY, PIGZ, PIH1D1, PIH1D2, PIK3AP1, PIK3C2A, PIK3C2B, PIK3CA, PIK3CB, PIK3CD, PIK3CG, PIK3IP1, PIK3R1, PIK3R2, PIK3R3, PIK3R5, PIKFYVE, PIM1, PIM2, PIM3, PIMREG, PIN1, PIN4, PINK1, PINLYP,
PINX1, PIP4K2A, PIP4K2C, PIP4P1, PIP4P2, PIP5K1A, PIP5K1B, PIP5KL1, PIPOX, PISD, PITHD1, PITPNA, PITPNC1, PITPNM1, PITPNM2, PITRM1, PITX1, PIWIL3, PIWIL4, PJA2, PJVK, PKD2, PKD2L2, PKIA, PKIB,
PKIG, PKM, PKMYT1, PKN1, PKN2, PKN3, PKNOX1, PKNOX2, PKP3, PKP4, PLA2G12A, PLA2G15, PLA2G4B, PLA2G4F, PLA2G6, PLAA, PLAG1, PLAGL1, PLAGL2, PLB1, PLBD2, PLCB2, PLCB3, PLCD1, PLCD3,
PLCG1, PLCG2, PLCH1, PLCL1, PLCXD1, PLCXD2, PLD2, PLD3, PLD4, PLD6, PLEC, PLEK, PLEKHA1, PLEKHA2, PLEKHA3, PLEKHA6, PLEKHA7, PLEKHA8, PLEKHB2, PLEKHD1, PLEKHF2, PLEKHG1, PLEKHG2, PLEKHG7, PLEKHH1,
PLEKHH3, PLEKHJ1, PLEKHM1, PLEKHM2, PLEKHM3, PLEKHO2, PLGRKT, PLIN3, PLIN4, PLIN5, PLK1, PLK2, PLK3, PLK4, PLK5, PLLP, PLOD1, PLP2, PLPBP, PLPP1, PLPP3, PLPP5, PLPP6, PLS1, PLSCR1,
PLSCR3, PLXDC1, PLXNA2, PLXNB2, PLXNC1, PLXND1, PM20D1, PM20D2, PMAIP1, PMEL, PMEPA1, PMF1, PML, PMPCA, PMPCB, PMS1, PMVK, PNCK, PNISR, PNKD, PNKP, PNMA1, PNN, PNO1, PNPLA1,
PNPLA3, PNPLA4, PNPLA5, PNPLA6, PNPLA7, PNPLA8, PNPO, PNPT1, PNRC1, PNRC2, POC1A, POC1B, POC1B-GALNT4, POC5, PODXL2, POFUT1, POFUT2, POFUT3, POFUT4, POGK, POGLUT1, POGLUT2, POGLUT3, POGZ, POLA1,
POLA2, POLB, POLD1, POLD3, POLD4, POLDIP2, POLDIP3, POLE, POLE2, POLE3, POLE4, POLG, POLG2, POLH, POLI, POLK, POLL, POLM, POLN, POLQ, POLR1A, POLR1B, POLR1C, POLR1D, POLR1E,
POLR1F, POLR1G, POLR2A, POLR2B, POLR2D, POLR2E, POLR2G, POLR2I, POLR2J3, POLR2K, POLR2L, POLR2M, POLR3A, POLR3B, POLR3C, POLR3D, POLR3E, POLR3F, POLR3GL, POLR3H, POLR3K, POLRMT, POM121, POM121L2, POMGNT1,
POMGNT2, POMK, POMP, POMT1, POMT2, POMZP3, PON2, POP1, POP5, POP7, POPDC1, PORCN, POT1, POU2F1, POU2F2, POU3F1, POU3F2, POU3F3, POU4F1, POU6F1, PPA1, PPA2, PPAN, PPARA, PPARD,
PPARGC1B, PPAT, PPCDC, PPCS, PPDPF, PPEF1, PPFIA1, PPFIA3, PPFIA4, PPFIBP2, PPHLN1, PPIA, PPIB, PPIC, PPID, PPIE, PPIF, PPIG, PPIH, PPIL2, PPIL3, PPIL4, PPIL6, PPIP5K2, PPM1D,
PPM1E, PPM1G, PPM1H, PPM1J, PPM1K, PPM1L, PPM1M, PPME1, PPOX, PPP1CA, PPP1CB, PPP1CC, PPP1R10, PPP1R12A, PPP1R12B, PPP1R12C, PPP1R13B, PPP1R13L, PPP1R14A, PPP1R14B, PPP1R14C, PPP1R15A, PPP1R15B, PPP1R16A, PPP1R16B,
PPP1R1A, PPP1R1B, PPP1R21, PPP1R26, PPP1R35, PPP1R37, PPP1R3B, PPP1R3C, PPP1R3D, PPP1R3E, PPP1R3F, PPP1R3G, PPP1R7, PPP1R8, PPP1R9B, PPP2CA, PPP2CB, PPP2R1A, PPP2R1B, PPP2R2A, PPP2R2D, PPP2R3A, PPP2R3C, PPP2R5A, PPP2R5B,
PPP2R5D, PPP2R5E, PPP3CA, PPP3CB, PPP3CC, PPP4C, PPP4R1, PPP4R2, PPP4R3A, PPP4R3B, PPP5C, PPP5D1P, PPP6C, PPP6R1, PPP6R2, PPP6R3, PPRC1, PPTC7, PPWD1, PQBP1, PRAC1, PRAC2, PRADC1, PRAF2, PRAG1,
PRAM1, PRAME, PRCD, PRDM1, PRDM10, PRDM12, PRDM15, PRDM2, PRDM4, PRDX2, PRDX3, PRDX5, PRDX6, PREB, PRELID1, PRELID2, PRELID3A, PRELID3B, PREP, PREPL, PREX1, PRICKLE1, PRICKLE3, PRICKLE4, PRIM1,
PRIMPOL, PRKAA1, PRKAB1, PRKAB2, PRKACA, PRKACB, PRKAG1, PRKAG2, PRKAR1A, PRKAR1B, PRKAR2B, PRKCA, PRKCB, PRKCD, PRKCE, PRKCG, PRKCH, PRKCI, PRKCQ, PRKCSH, PRKCZ, PRKD2, PRKD3, PRKDC, PRKN,
PRKRA, PRKRIP1, PRKX, PRMT1, PRMT2, PRMT2IP, PRMT3, PRMT5, PRMT6, PRMT7, PRMT9, PRND, PRNP, PROC, PROCA1, PRODH2, PROK2, PROKR1, PRORP, PROSER1, PROSER2, PROSER3, PROX1, PRP4K, PRPF18,
PRPF19, PRPF3, PRPF38A, PRPF38B, PRPF39, PRPF4, PRPF40A, PRPF40B, PRPF6, PRPSAP1, PRR11, PRR12, PRR14, PRR14L, PRR15, PRR16, PRR18, PRR22, PRR34, PRR5, PRR5-ARHGAP8, PRR7, PRRC1, PRRC2B, PRRC2C,
PRRG2, PRRG4, PRRT2, PRRT3, PRRT4, PRSS12, PRSS16, PRSS27, PRSS57, PRUNE1, PRUNE2, PRX, PRXL2B, PRXL2C, PSAP, PSAT1, PSCA, PSD, PSD4, PSEN1, PSENEN, PSIP1, PSMA1, PSMA2, PSMA3,
PSMA4, PSMA5, PSMA7, PSMA8, PSMB1, PSMB2, PSMB4, PSMB6, PSMB7, PSMB9, PSMC1, PSMC3, PSMC3IP, PSMC4, PSMC5, PSMC6, PSMD1, PSMD10, PSMD11, PSMD12, PSMD13, PSMD3, PSMD4, PSMD5, PSMD7,
PSMD8, PSMD9, PSME1, PSME2, PSME3, PSME3IP1, PSME4, PSMF1, PSMG1, PSMG2, PSMG3, PSMG4, PSPC1, PSPH, PSRC1, PSTK, PSTPIP2, PTAR1, PTBP1, PTBP2, PTBP3, PTCD1, PTCD2, PTCD3, PTCH1,
PTCH2, PTDSS1, PTDSS2, PTEN, PTGER2, PTGER4, PTGES2, PTGES3, PTGES3L, PTGFRN, PTGR1, PTGR2, PTGR3, PTK2, PTK2B, PTK6, PTMA, PTMS, PTOV1, PTP4A1, PTP4A2, PTPA, PTPDC1, PTPMT1, PTPN1,
PTPN12, PTPN13, PTPN18, PTPN21, PTPN22, PTPN23, PTPN4, PTPN6, PTPN9, PTPRA, PTPRCAP, PTPRG, PTPRJ, PTPRM, PTPRS, PTPRU, PTRH2, PTRHD1, PTTG1, PTTG1IP, PUDP, PUM1, PUM3, PURA, PURB,
PURG, PUS1, PUS10, PUS3, PUS7, PUS7L, PUSL1, PWP1, PWWP2A, PWWP3A, PXDC1, PXK, PXMP2, PXMP4, PXT1, PYCR2, PYGB, PYGM, PYM1, PYROXD1, PYURF, PYY, QDPR, QKI, QPCT,
QPCTL, QPRT, QRICH1, QRSL1, QSER1, QSOX1, QTMAN, QTRT2, R3HCC1L, R3HDM1, R3HDM2, R3HDM4, RAB10, RAB11B, RAB11FIP1, RAB11FIP2, RAB11FIP3, RAB11FIP5, RAB12, RAB13, RAB18, RAB1A, RAB1B, RAB20, RAB21,
RAB23, RAB24, RAB26, RAB27A, RAB28, RAB29, RAB2A, RAB2B, RAB30, RAB33A, RAB33B, RAB34, RAB35, RAB39A, RAB39B, RAB3A, RAB3D, RAB3GAP1, RAB3GAP2, RAB3IL1, RAB3IP, RAB40B, RAB40C, RAB43, RAB4A,
RAB4B, RAB5A, RAB5B, RAB5C, RAB5IF, RAB6A, RAB7A, RAB7B, RAB8A, RAB8B, RAB9A, RABAC1, RABEP1, RABEPK, RABGAP1L, RABGEF1, RABGGTA, RABGGTB, RABIF, RABL6, RAC1, RAC2, RAC3, RACK1, RAD1,
RAD21, RAD23A, RAD23B, RAD51, RAD51AP1, RAD51AP2, RAD51B, RAD51C, RAD52, RAD54B, RAD54L, RAD54L2, RAD9A, RAD9B, RADIL, RADX, RAE1, RAET1G, RAF1, RAG1, RAI1, RALA, RALBP1, RALGAPA1, RALGAPA2,
RALGAPB, RALGDS, RALGPS1, RALGPS2, RALY, RAMAC, RAN, RANBP10, RANBP2, RANBP3, RANBP6, RANBP9, RANGAP1, RANGRF, RAP1A, RAP1B, RAP1GAP, RAP1GDS1, RAP2A, RAP2B, RAPGEF1, RAPGEF2, RAPGEF3, RAPGEF5, RAPGEF6,
RAPH1, RARB, RARRES1, RARS1, RARS2, RASA1, RASA2, RASA3, RASAL2, RASD1, RASD2, RASGEF1A, RASGEF1C, RASGRF1, RASGRP2, RASGRP3, RASL10B, RASL11B, RASL12, RASSF1, RASSF2, RASSF3, RASSF4, RASSF5, RASSF6,
RASSF8, RAVER1, RAVER2, RB1, RBAK, RBBP4, RBBP5, RBBP7, RBBP9, RBCK1, RBFA, RBFOX2, RBIS, RBKS, RBL1, RBM10, RBM12, RBM12B, RBM14, RBM15, RBM15B, RBM17, RBM18, RBM19, RBM20
